Set: MP_ABSENT_SKIN_PIGMENTATION
Species: Mus musculus
Database: MSigDB 2026.2.Mm, Mammalian Phenotype Ontology
Description: lack of pigmentation of the skin
Exact source: MP:0001189

Members (8):
- Mitf (melanogenesis associated transcription factor)
- Tyr (tyrosinase)
- Ptpn6 (protein tyrosine phosphatase, non-receptor type 6)
- Kitl (kit ligand)
- Kit (Kit proto-oncogene receptor tyrosine kinase)
- Sox10 (SRY (sex determining region Y)-box 10)
- Pax3 (paired box 3)
- Spag9 (sperm associated antigen 9)
